growth hormone insensitivity syndrome with immune dysregulation 2
Homo sapiens, Rat Genome Database disease ontology annotations

A syndrome that is characterized by short stature due to insensitivity to growth hormone and that has material basis in heterozygous mutation in the STAT5B gene on chromosome 17q21.

Identifier: DOID:0080837
Synonyms: GHISID2; growth hormone insensitivity syndrome with immune dysregulation 2, autosomal dominant; growth hormone insensitivity with immune dysregulation 2; growth hormone insensitivity with immune dysregulation 2, autosomal dominant
Parent terms: is a autosomal dominant disease; is a Growth Hormone Insensitivity with Immune Dysregulation
Evidence codes: IAGP association of genotype and phenotype

Genes annotated directly (1):
- STAT5B (signal transducer and activator of transcription 5B): IAGP from ClinVar; IAGP from OMIM; IAGP from ClinVar PMID:25741868
